# exogenous drug catabolic process (GO:0042738)

Organism: Caenorhabditis elegans
Source: WormEnrichr library GO Biological Process AutoRIF
Set type: genes linked to the term through PubMed papers that mention both

Genes (32):
- bli-3 (Dual oxidase 1)
- dpy-9 (Nematode cuticle collagen N-terminal domain-containing protein)
- glr-1 (Glutamate receptor 1)
- bas-1 (Aromatic-L-amino-acid decarboxylase)
- gst-4 (Glutathione S-transferase 4)
- tir-1 (ADP-ribosyl cyclase/cyclic ADP-ribose hydrolase;NAD(+) hydrolase tir-1;Sterile alpha and TIR motif-containing protein 1)
- nlp-24 (Neuropeptide-Like Protein)
- unc-73 (CRAL-TRIO domain-containing protein;DH domain-containing protein;Rho guanine nucleotide exchange factor 26;Triple functional domain protein)
- mev-1 (Succinate dehydrogenase cytochrome b560 subunit, mitochondrial)
- nmr-1 (LITAF domain-containing protein)
- djr-1.1 (Glutathione-independent glyoxalase DJR-1.1)
- daf-2 (Insulin-like receptor subunit beta;Protein kinase domain-containing protein;receptor protein-tyrosine kinase)
- nuo-3 (NADH dehydrogenase)
- nlp-3 (Neuropeptide-Like Protein)
- alh-13 (Glutamate 5-kinase)
- daf-16 (Forkhead box protein O)
- npr-17 (putative G-protein coupled receptor C06G4.5)
- sod-3 (Superoxide dismutase)
- ctl-2 (Peroxisomal catalase 1)
- skn-1 (BZIP domain-containing protein;Protein skinhead-1)
- pyr-1 (Glutamine-dependent carbamoyl-phosphate synthase)
- mdt-15 (Mediator of RNA polymerase II transcription subunit 15)
- adh-1 (Alcohol dehydrogenase 1)
- cysl-2 (Bifunctional L-3-cyanoalanine synthase/cysteine synthase)
- gst-10 (Glutathione S-transferase P 10;glutathione transferase)
- hsp-16.2 (Heat shock protein hsp-16.2;SHSP domain-containing protein)
- cha-1 (Choline O-acetyltransferase)
- eat-2 (Neuronal acetylcholine receptor subunit eat-2)
- glr-2 (Glutamate receptor 2)
- eri-1 (3'-5' exonuclease eri-1)
- nhr-64 (Nuclear hormone receptor family member nhr-64)
- alh-6 (Aldehyde dehydrogenase domain-containing protein;L-glutamate gamma-semialdehyde dehydrogenase)
